Lesch-Nyhan syndrome
Rattus norvegicus, Alliance of Genome Resources disease annotations

A purine-pyrimidine metabolic disorder characterized by mental retardation, spastic cerebral palsy, choreoathetosis, uric acid urinary stones, and self-destructive biting of fingers and lips that has material basis in mutation in the HPRT1 gene on chromosome Xq26.

Identifier: DOID:1919
Synonyms: choreoathetosis self mutilation hyperuricemia syndrome; choreoathetosis self mutilation syndrome; choreoathetosis self-mutilation syndromes; complete HGPRT deficiency disease; complete HPRT deficiencies; complete HPRT deficiency
Parent terms: is a X-linked recessive disease; is a syndrome; is a purine-pyrimidine metabolic disorder; is a Metabolic Brain Diseases, Inborn; is a X-Linked Intellectual Developmental Disorders
Evidence codes: IEA electronic annotation

Associated genes (3):
- Aprt (adenine phosphoribosyl transferase): implicated via orthology, IEA based on Aprt (Dme)
- Hprt1 (hypoxanthine phosphoribosyltransferase 1): implicated via orthology, IEA based on HPRT1 (Hsa), Hprt1 (Mmu)
- Xdh (xanthine dehydrogenase): implicated via orthology, IEA based on XDH (Hsa)
